# GOBP_POSITIVE_REGULATION_OF_MYELINATION

Organism: Mus musculus
Source: MSigDB 2026.2.Mm, GO biological process

positive regulation of myelination

Members (30):
Zfp488, Rnf220, Rnf10, Tenm4, Smarca4, Wasf3, Dicer1, Igf1, Tppp, Qki, Nrg1, Dag1, Myrf, Slc25a12, Trf, Nrdc, Mir23a, Hgf, Ngfr, Mag, Pard3, Cdk18, Cst7, Ncmap, Itgax,
Tnfrsf1b, Sgms1os1, Sox10, S100b, Egr2

Exact source: GO:0031643
